Organism: Homo sapiens
Source: Harmonizome dataset GeneRIF Biological Term Annotations
Set type: biological term
Association: gene-biological term associations from literature-supported statements describing functions of genes
Measurement: association by literature curation

Genes (10):
- CLIP1 (CAP-Gly domain containing linker protein 1)
- DCTN1 (dynactin subunit 1)
- GJB2 (gap junction protein beta 2)
- H3C14 (H3 clustered histone 14)
- KRT9 (keratin 9)
- LIN28A (lin-28 RNA binding posttranscriptional regulator A)
- MIRLET7A1 (microRNA let-7a-1)
- MIRLET7G (microRNA let-7g)
- PRDM4 (PR/SET domain 4)
- UHRF1 (ubiquitin like with PHD and ring finger domains 1)

Set: knuckle
